Organism: Homo sapiens
Source: Enrichr library Rummagene signatures
Set type: gene sets mined from supplementary tables of open-access papers
Resource: https://rummagene.com/

Labelled down (201):
PRKRIP1, ZNF292, COL12A1, SORCS3, PTPN9, IMMP2L, SIK3, PRMT8, AGBL4, TFCP2, PHC2, ENTREP2, MAP1LC3A, SCFD2, ZMAT4, PPFIA1, SFPQ, ELP2, RYR2, SPIRE1, BDH1, CUL3, SVOP, MARCHF11, KMT2C,
GAS7, GALNT11, RAB3C, CDH11, ADAM33, GNPTAB, RPS27A, RIMS1, MSH3, NASP, RAI1, RIC3, MEGF11, ABCA5, FOXJ3, CAMK1D, SCAI, CEP164, CCDC57, MYRIP, PGP, NDUFA10, TRAPPC9, RBM6, SNRNP70,
C2CD5, CNNM2, VEZT, GRK4, MGLL, TRANK1, VWC2, EPHB1, CACNA1A, ANO4, SHANK2, ZSWIM6, NPTXR, RGS7BP, SAMD4A, ELMO1, KNDC1, SPATA7, QTRT1, PDE8A, HDAC5, ARFGEF2, AP1S2, IBTK, FOXN3,
CPLANE1, SPRED2, RABEPK, SPRED1, APBA2, ACTR3B, UPF3A, TMEM132D, TLE2, CDC14B, SLC1A1, RAB7A, CENATAC, NUS1, NSMCE2, UNC13A, EXT1, KCNIP1, SIPA1L1, AP2B1, EPM2A, PRPF40B, CDH9, BCL2, BACH2,
JAK2, TMEM178B, BCL11B, PRDM5, ATP1B3, XPA, SRRM4, CABP1, DNAJC10, TRMT10B, FAM81A, DIP2C, MTR, CDC14C, MTOR, LRP12, SLC8A3, SLC13A3, PPP4R3B, CERS4, RASGRF1, MROH1, SLC41A2, ABCC5, THRAP3,
INVS, PIBF1, SOS2, SLC4A8, MYO5A, MYO6, EEA1, MTHFD1L, DDX50, SLC29A4, UGGT2, GLMN, NETO1, CDK13, ST7, RNF150, ARID1A, PITPNM3, GRIK2, CNIH3, TTC28, AGO3, CMC2, ICA1, BICD1,
ZNF518A, GNB5, HGSNAT, TMEM132B, CA5B, NR6A1, ANKRD55, SEC61A2, NCALD, CCNY, IGF1, GAD2, AK5, RFLNA, LRRFIP1, KCNS3, NRG2, LRRC39, PHTF1, EXOC1, GABRG3, SCG3, SLC25A36, NAALADL2, CASK,
PDE10A, PIP5K1B, GPC1, ARID5B, DPH6, SH3RF1, GRAMD1B, GALNT7, MICU2, TTC8, AIG1, CNTNAP4, TARBP1, PPP6R2, TRAK1, SGK1, CDK19, PIP5K1A, HIVEP2, PCNX4, CHD9, RAB11FIP4, SHC3, ADCY8, HNRNPL,
REX1BD

Set: PMC9710780-pone.0278155.s001.xlsx-Down-reg DEG-In-Reelin
Study: PMC9710780
